# thoracic hypoplasia

Organism: Homo sapiens
Source: Harmonizome dataset HPO Gene-Disease Associations
Set type: phenotype
Association: gene-phenotype associations by mapping disease genes to disease phenotypes
Measurement: association by data aggregation

Genes (83):
TMCO1 HSD17B4 DYNC2I1 SNX10 EVC IFT140 TTC21B RAPSN DCHS1 UPF3B SERPINH1 ZC4H2 FAM20C KLHL41 CLCN7 ABCC9 NAA10 XYLT1 FLNB FAT4 BMPER DYNC2I2 COL2A1 KCNJ8 ZBTB20
WDR19 RUNX2 NEK1 GBA1 UBA1 SOX9 SEC23A SLC9A6 ORC6 HSPG2 IFT172 FBN1 IHH WDR35 TRIP11 ATP7A SKI TCIRG1 CASR IFT43 MBTPS2 PCNT RPS19 SBDS ACTG2
FLNA SLC26A2 DDR2 IFT122 ASXL1 AGRN COL11A2 B4GALT7 TRPV4 FGFR3 LBR GNE GPX4 MATN3 CANT1 DOK7 IFT80 B3GAT3 RMRP CTSK CCBE1 EVC2 TNFSF11 PTH1R DYNC2H1
FGFR2 INPPL1 LMNA SLC35D1 COL11A1 HHAT CRTAP DLG3

Link: http://compbio.charite.de/hpoweb/showterm?id=HP:0005257
